Organism: Homo sapiens
Source: miEAA, miRWalk GO mature

microRNAs (10):
- hsa-miR-16-5p
- hsa-miR-1-3p
- hsa-miR-203a-3p
- hsa-miR-124-3p
- hsa-miR-155-5p
- hsa-miR-21-5p
- hsa-miR-92a-3p
- hsa-miR-302b-3p
- hsa-miR-186-5p
- hsa-miR-30a-5p

microRNA set: GO0060157 urinary bladder development
